Organism: Homo sapiens
Source: CellMarker 2.0
Tissue: Colon
Condition: Colon Cancer

Marker genes (3):
- CDH1 (cadherin 1): experiment (PMID 32535615)
- CDH3 (cadherin 3): experiment (PMID 32535615)
- EPCAM (epithelial cell adhesion molecule): experiment (PMID 34036938, 34819374)

Cell type: Epithelial cell, Colon, Colon Cancer
Cell Ontology: CL:0000066
Papers: Integrative multi-omics analysis of a colon cancer cell line with heterogeneous Wnt activity revealed RUNX2 as an epigenetic regulator of EMT. Oncogene 2020 (PMID 32535615) | Identification of Novel Population-Specific Cell Subsets in Chinese Ulcerative Colitis Patients Using Single-Cell RNA Sequencing. Cellular and molecular gastroenterology and hepatology 2021 (PMID 33545427) | Phenotypic plasticity underlies local invasion and distant metastasis in colon cancer. eLife 2021 (PMID 34036938) | Colon cancer cell acquire immune regulatory molecules from tumor-infiltrating lymphocytes by trogocytosis. Proceedings of the National Academy of Sciences of the United States of America 2021 (PMID 34819374)
